GO term: establishment of left/right asymmetry
Species: Mus musculus
Database: Gene Ontology annotations
Description: The initial formation of the type asymmetry in an organism's body plan or part of an organism with respect to the left and right halves.
Identifier: GO:0061966
Parent terms: is a determination of left/right symmetry
Aspect: biological process
Evidence codes: IEA electronic annotation; IMP mutant phenotype; ISO sequence orthology; ISS sequence or structural similarity

Genes annotated directly (8):
- Cfap52 (cilia and flagella associated protein 52): involved in, IEA
- Ccdc39 (coiled-coil domain containing 39): acts upstream of or within, IMP PMID:29317443
- Cirop (ciliated left-right organizer metallopeptidase): involved in, ISS
- Ciroz (ciliated left-right organizer protein containing ZP-N domains): involved in, ISO
- Pierce1 (piercer of microtubule wall 1): involved in, IMP PMID:27305836
- Cfap45 (cilia and flagella associated protein 45): involved in, IEA
- Enkur (enkurin, TRPC channel interacting protein): acts upstream of or within, IMP PMID:29257953 | involved in, IEA
- Dnaaf2 (dynein, axonemal assembly factor 2): acts upstream of or within, IMP PMID:23525783; IMP PMID:31107948
